MSANTD1 (Homo sapiens): relations recorded in curated interaction databases

MSANTD1 interacts with CDK7 (BioGRID) [PMID 36042349].